Organism: Mus musculus
Source: MSigDB 2026.2.Mm, Mammalian Phenotype Ontology

Members (105):
- Adamts14 (ADAM metallopeptidase with thrombospondin type 1 motif 14)
- Tnfsf4 (tumor necrosis factor (ligand) superfamily, member 4)
- Dusp22 (dual specificity phosphatase 22)
- Dtx1 (deltex 1, E3 ubiquitin ligase)
- Ppp3ca (protein phosphatase 3, catalytic subunit, alpha isoform)
- Ahnak (AHNAK nucleoprotein)
- Tnfrsf1b (tumor necrosis factor receptor superfamily, member 1b)
- Fas (Fas cell surface death receptor)
- Pparg (peroxisome proliferator activated receptor gamma)
- Fyb1 (FYN binding protein 1)
- Cd274 (CD274 antigen)
- Il20rb (interleukin 20 receptor beta)
- Gnai2 (G protein subunit alpha i2)
- Orai1 (ORAI calcium release-activated calcium modulator 1)
- Sucnr1 (succinate receptor 1)
- Tnfrsf9 (tumor necrosis factor receptor superfamily, member 9)
- Sh2d2a (SH2 domain containing 2A)
- Mog (myelin oligodendrocyte glycoprotein)
- Tnfrsf18 (tumor necrosis factor receptor superfamily, member 18)
- Tespa1 (thymocyte expressed, positive selection associated 1)
- Prkd2 (protein kinase D2)
- Sash3 (SAM and SH3 domain containing 3)
- Tnfaip8l2 (tumor necrosis factor, alpha-induced protein 8-like 2)
- Prdm11 (PR domain containing 11)
- Il2rg (interleukin 2 receptor, gamma chain)
- Cd1d1 (CD1d1 antigen)
- Sesn1 (sestrin 1)
- Klrc1 (killer cell lectin-like receptor subfamily C, member 1)
- Il15ra (interleukin 15 receptor, alpha chain)
- Vstm5 (V-set and transmembrane domain containing 5)
- Zap70 (zeta-chain (TCR) associated protein kinase)
- Stk17b (serine/threonine kinase 17b (apoptosis-inducing))
- Stk4 (serine/threonine kinase 4)
- Cblb (Cbl proto-oncogene b)
- Hivep3 (human immunodeficiency virus type I enhancer binding protein 3)
- Ppia (peptidylprolyl isomerase A)
- Pou2af1 (POU domain, class 2, associating factor 1)
- Dmd (dystrophin, muscular dystrophy)
- Btla (B and T lymphocyte associated)
- Tnfsf11 (tumor necrosis factor (ligand) superfamily, member 11)
- Bhlhe41 (basic helix-loop-helix family, member e41)
- Gpr34 (G protein-coupled receptor 34)
- Prkcq (protein kinase C, theta)
- Map4k3 (mitogen-activated protein kinase kinase kinase kinase 3)
- Gadd45b (growth arrest and DNA-damage-inducible 45 beta)
- Lcp2 (lymphocyte cytosolic protein 2)
- Dgkz (diacylglycerol kinase zeta)
- Col10a1 (collagen, type X, alpha 1)
- Nme2 (NME/NM23 nucleoside diphosphate kinase 2)
- Dgka (diacylglycerol kinase, alpha)
- Tax1bp1 (Tax1 (human T cell leukemia virus type I) binding protein 1)
- Arhgef6 (Rac/Cdc42 guanine nucleotide exchange factor 6)
- Lgals1 (lectin, galactose binding, soluble 1)
- Rgcc (regulator of cell cycle)
- Dbnl (drebrin-like)
- Mefv (Mediterranean fever)
- Vav1 (vav guanine nucleotide exchange factor 1)
- Fcer1g (Fc receptor, IgE, high affinity I, gamma polypeptide)
- Stat6 (signal transducer and activator of transcription 6)
- Hsh2d (hematopoietic SH2 domain containing)
- Tnfsf14 (tumor necrosis factor (ligand) superfamily, member 14)
- Tnf (tumor necrosis factor)
- Nfkb1 (nuclear factor of kappa light polypeptide gene enhancer in B cells 1, p105)
- Ctla4 (cytotoxic T-lymphocyte-associated protein 4)
- Hrh1 (histamine receptor H1)
- Ndfip1 (Nedd4 family interacting protein 1)
- Itk (IL2 inducible T cell kinase)
- Ptpn22 (protein tyrosine phosphatase, non-receptor type 22 (lymphoid))
- Vipr2 (vasoactive intestinal peptide receptor 2)
- Il1b (interleukin 1 beta)
- Coro1a (coronin, actin binding protein 1A)
- Sit1 (suppression inducing transmembrane adaptor 1)
- Malt1 (MALT1 paracaspase)
- Rnf128 (ring finger protein 128)
- Mgat5 (mannoside acetylglucosaminyltransferase 5)
- Arl4d (ADP-ribosylation factor-like 4D)
- Ccl5 (C-C motif chemokine ligand 5)
- Mbp (myelin basic protein)
- Ccr2 (C-C motif chemokine receptor 2)
- Laptm5 (lysosomal-associated protein transmembrane 5)
- Cd74 (CD74 antigen (invariant polypeptide of major histocompatibility complex, class II antigen-associated))
- Tnfsf10 (tumor necrosis factor (ligand) superfamily, member 10)
- Card11 (caspase recruitment domain family, member 11)
- Pik3cg (phosphatidylinositol-4,5-bisphosphate 3-kinase catalytic subunit gamma)
- Rap1a (Rap1a member of RAS oncogene family)
- Nfkb2 (nuclear factor of kappa light polypeptide gene enhancer in B cells 2, p49/p100)
- Nedd4 (neural precursor cell expressed, developmentally down-regulated 4)
- B3gnt6 (UDP-GlcNAc:betaGal beta-1,3-N-acetylglucosaminyltransferase 6)
- Fyn (Fyn proto-oncogene, Src family tyrosine kinase)
- Carmil2 (capping protein regulator and myosin 1 linker 2)
- Bhlhe40 (basic helix-loop-helix family, member e40)
- Rasgrf2 (RAS protein-specific guanine nucleotide-releasing factor 2)
- Cacnb4 (calcium channel, voltage-dependent, beta 4 subunit)
- Cd28 (CD28 antigen)
- Cadm1 (cell adhesion molecule 1)
- Fpr2 (formyl peptide receptor 2)
- Nfatc1 (nuclear factor of activated T cells, cytoplasmic, calcineurin dependent 1)
- Itgax (integrin alpha X)
- Skap1 (src family associated phosphoprotein 1)
- Ifng (interferon gamma)
- Socs3 (suppressor of cytokine signaling 3)
- Bcl2l1 (BCL2-like 1)
- Nfkbid (nuclear factor of kappa light polypeptide gene enhancer in B cells inhibitor, delta)
- Pdcd1lg2 (programmed cell death 1 ligand 2)
- Tnfrsf21 (tumor necrosis factor receptor superfamily, member 21)

Gene set: MP_ABNORMAL_INTERLEUKIN_2_SECRETION
anomaly in the production or release of a soluble substance elaborated by antigen- or mitogen-stimulated T-cells which induces DNA synthesis in naive lymphocytes
Exact source: MP:0008686
